# apoptotic process involved in development

Organism: Gallus gallus
Source: Gene Ontology annotations
Aspect: biological process
Evidence codes: IBA biological aspect of ancestor; IEA electronic annotation; ISS sequence or structural similarity

Any apoptotic process that is involved in anatomical structure development.

Genes annotated directly (2):
- SIX3 (SIX homeobox 3): involved in, IEA; ISS
- ZPR1 (ZPR1 zinc finger): involved in, IEA

Genes annotated directly: involved in, IBA (4):
XKR7, XKR6, XKR8, XKR4

Further genes annotated to more specific terms (5):
- CTSB (cathepsin B)
- CTSD (cathepsin D)
- SCRIB (scribble planar cell polarity protein)
- SLIT2 (slit guidance ligand 2)
- SLIT3 (slit guidance ligand 3)

Identifier: GO:1902742
Synonyms: apoptotic cell death involved in anatomical structure development; apoptotic cell death involved in development of an anatomical structure; apoptotic process involved in anatomical structure development; apoptotic process involved in development of an anatomical structure; apoptotic programmed cell death involved in anatomical structure development; apoptotic programmed cell death involved in development of an anatomical structure
Parent terms: is a apoptotic process; part of anatomical structure development
Child terms with annotated genes: apoptotic process involved in morphogenesis (3); apoptotic process involved in luteolysis (2)
